Gene list: pronephric proximal tubule development (GO:0035776)
Species: Danio rerio
Database: FishEnrichr library GO Biological Process GeneRIF
Set type: genes linked to the term through PubMed papers that mention both

Genes (9):
osr1, wt1a, mnx2b, sim1a, cd164, notch1a, mecom, irx1b, p2rx7
